# midbody (GO:0030496)

Organism: Homo sapiens
Source: miEAA, GO Annotations indirect mature

microRNAs (1602):
hsa-let-7a-2-3p hsa-let-7a-3p hsa-let-7a-5p hsa-let-7b-3p hsa-let-7b-5p hsa-let-7c-3p hsa-let-7c-5p hsa-let-7d-5p hsa-let-7e-5p hsa-let-7f-1-3p hsa-let-7f-2-3p hsa-let-7f-5p hsa-let-7g-3p hsa-let-7g-5p hsa-let-7i-5p hsa-miR-1-3p hsa-miR-100-5p hsa-miR-101-3p hsa-miR-103a-2-5p hsa-miR-103a-3p hsa-miR-103b hsa-miR-106a-3p hsa-miR-106a-5p hsa-miR-106b-3p hsa-miR-106b-5p
hsa-miR-107 hsa-miR-10a-3p hsa-miR-10a-5p hsa-miR-10b-3p hsa-miR-10b-5p hsa-miR-1180-3p hsa-miR-1180-5p hsa-miR-1183 hsa-miR-1185-1-3p hsa-miR-1185-2-3p hsa-miR-1185-5p hsa-miR-1193 hsa-miR-1197 hsa-miR-1199-5p hsa-miR-1200 hsa-miR-1202 hsa-miR-1206 hsa-miR-1207-3p hsa-miR-122-5p hsa-miR-1224-3p hsa-miR-1224-5p hsa-miR-1225-3p hsa-miR-1226-3p hsa-miR-1226-5p hsa-miR-1227-3p
hsa-miR-1228-5p hsa-miR-1229-3p hsa-miR-1229-5p hsa-miR-122b-3p hsa-miR-122b-5p hsa-miR-1233-3p hsa-miR-1233-5p hsa-miR-1236-3p hsa-miR-1236-5p hsa-miR-1237-5p hsa-miR-124-3p hsa-miR-1243 hsa-miR-1244 hsa-miR-1245b-3p hsa-miR-1245b-5p hsa-miR-1247-3p hsa-miR-1248 hsa-miR-1250-3p hsa-miR-1250-5p hsa-miR-1251-3p hsa-miR-1251-5p hsa-miR-1252-3p hsa-miR-1253 hsa-miR-1255a hsa-miR-1255b-5p
hsa-miR-1256 hsa-miR-1257 hsa-miR-125a-5p hsa-miR-125b-5p hsa-miR-126-5p hsa-miR-1260a hsa-miR-1260b hsa-miR-1262 hsa-miR-1266-3p hsa-miR-127-5p hsa-miR-1270 hsa-miR-1271-3p hsa-miR-1272 hsa-miR-1273h-5p hsa-miR-1275 hsa-miR-1277-5p hsa-miR-1278 hsa-miR-128-3p hsa-miR-1281 hsa-miR-1284 hsa-miR-1285-5p hsa-miR-1286 hsa-miR-1287-3p hsa-miR-1287-5p hsa-miR-1288-5p
hsa-miR-1289 hsa-miR-129-1-3p hsa-miR-129-2-3p hsa-miR-129-5p hsa-miR-1290 hsa-miR-1291 hsa-miR-1292-3p hsa-miR-1292-5p hsa-miR-1294 hsa-miR-1295b-3p hsa-miR-1295b-5p hsa-miR-1296-3p hsa-miR-1296-5p hsa-miR-1301-3p hsa-miR-1303 hsa-miR-1304-3p hsa-miR-1304-5p hsa-miR-1305 hsa-miR-130a-3p hsa-miR-130a-5p hsa-miR-130b-3p hsa-miR-130b-5p hsa-miR-132-3p hsa-miR-1321 hsa-miR-1322
hsa-miR-1323 hsa-miR-1324 hsa-miR-133a-3p hsa-miR-133a-5p hsa-miR-133b hsa-miR-1343-3p hsa-miR-1343-5p hsa-miR-135a-3p hsa-miR-135a-5p hsa-miR-135b-5p hsa-miR-136-3p hsa-miR-137-3p hsa-miR-138-1-3p hsa-miR-138-5p hsa-miR-139-5p hsa-miR-140-3p hsa-miR-140-5p hsa-miR-141-3p hsa-miR-141-5p hsa-miR-142-3p hsa-miR-142-5p hsa-miR-143-3p hsa-miR-143-5p hsa-miR-144-3p hsa-miR-145-3p
hsa-miR-145-5p hsa-miR-1468-3p hsa-miR-146a-3p hsa-miR-146a-5p hsa-miR-146b-3p hsa-miR-146b-5p hsa-miR-1470 hsa-miR-147a hsa-miR-148a-3p hsa-miR-148a-5p hsa-miR-148b-3p hsa-miR-148b-5p hsa-miR-149-3p hsa-miR-149-5p hsa-miR-150-5p hsa-miR-151a-5p hsa-miR-151b hsa-miR-152-3p hsa-miR-153-5p hsa-miR-1538 hsa-miR-154-5p hsa-miR-155-5p hsa-miR-15a-3p hsa-miR-15a-5p hsa-miR-15b-5p
hsa-miR-16-1-3p hsa-miR-16-2-3p hsa-miR-16-5p hsa-miR-17-5p hsa-miR-181a-2-3p hsa-miR-181a-5p hsa-miR-181b-2-3p hsa-miR-181b-3p hsa-miR-181b-5p hsa-miR-181c-5p hsa-miR-181d-5p hsa-miR-182-5p hsa-miR-1825 hsa-miR-1827 hsa-miR-183-3p hsa-miR-183-5p hsa-miR-185-5p hsa-miR-186-3p hsa-miR-186-5p hsa-miR-187-3p hsa-miR-188-3p hsa-miR-188-5p hsa-miR-18a-3p hsa-miR-18a-5p hsa-miR-18b-5p
hsa-miR-1908-5p hsa-miR-1909-3p hsa-miR-190a-3p hsa-miR-191-5p hsa-miR-1910-3p hsa-miR-1910-5p hsa-miR-1911-5p hsa-miR-1912-3p hsa-miR-1914-5p hsa-miR-1915-3p hsa-miR-192-3p hsa-miR-192-5p hsa-miR-193a-3p hsa-miR-193a-5p hsa-miR-193b-3p hsa-miR-193b-5p hsa-miR-194-3p hsa-miR-195-3p hsa-miR-195-5p hsa-miR-196a-5p hsa-miR-196b-5p hsa-miR-197-3p hsa-miR-197-5p hsa-miR-1972 hsa-miR-1976
hsa-miR-198 hsa-miR-199a-3p hsa-miR-199a-5p hsa-miR-199b-3p hsa-miR-199b-5p hsa-miR-19a-3p hsa-miR-19b-3p hsa-miR-200a-3p hsa-miR-200b-3p hsa-miR-200c-3p hsa-miR-202-3p hsa-miR-202-5p hsa-miR-203a-3p hsa-miR-203a-5p hsa-miR-203b-3p hsa-miR-204-5p hsa-miR-205-3p hsa-miR-205-5p hsa-miR-2053 hsa-miR-2054 hsa-miR-206 hsa-miR-208a-5p hsa-miR-208b-5p hsa-miR-20a-3p hsa-miR-20a-5p
hsa-miR-20b-3p hsa-miR-20b-5p hsa-miR-21-3p hsa-miR-21-5p hsa-miR-210-3p hsa-miR-211-3p hsa-miR-211-5p hsa-miR-2113 hsa-miR-2115-3p hsa-miR-2116-5p hsa-miR-2117 hsa-miR-212-3p hsa-miR-214-3p hsa-miR-214-5p hsa-miR-215-3p hsa-miR-215-5p hsa-miR-216a-3p hsa-miR-216a-5p hsa-miR-216b-3p hsa-miR-218-5p hsa-miR-219a-1-3p hsa-miR-219a-2-3p hsa-miR-219b-3p hsa-miR-219b-5p hsa-miR-22-3p
hsa-miR-22-5p hsa-miR-221-3p hsa-miR-222-3p hsa-miR-222-5p hsa-miR-223-3p hsa-miR-223-5p hsa-miR-224-5p hsa-miR-2276-3p hsa-miR-2276-5p hsa-miR-2277-3p hsa-miR-2278 hsa-miR-2355-5p hsa-miR-2392 hsa-miR-23a-3p hsa-miR-23b-3p hsa-miR-23c hsa-miR-24-1-5p hsa-miR-24-2-5p hsa-miR-24-3p hsa-miR-2467-3p hsa-miR-2467-5p hsa-miR-25-3p hsa-miR-25-5p hsa-miR-2682-3p hsa-miR-2682-5p
hsa-miR-26a-1-3p hsa-miR-26a-2-3p hsa-miR-26a-5p hsa-miR-26b-5p hsa-miR-27a-3p hsa-miR-27b-3p hsa-miR-27b-5p hsa-miR-28-5p hsa-miR-2909 hsa-miR-296-3p hsa-miR-296-5p hsa-miR-297 hsa-miR-298 hsa-miR-299-3p hsa-miR-29a-3p hsa-miR-29a-5p hsa-miR-29b-1-5p hsa-miR-29b-2-5p hsa-miR-29b-3p hsa-miR-29c-3p hsa-miR-301a-3p hsa-miR-301a-5p hsa-miR-301b-3p hsa-miR-301b-5p hsa-miR-302a-3p
hsa-miR-302b-3p hsa-miR-302b-5p hsa-miR-302c-3p hsa-miR-302c-5p hsa-miR-302d-3p hsa-miR-302e hsa-miR-302f hsa-miR-3064-5p hsa-miR-3065-3p hsa-miR-3074-3p hsa-miR-3074-5p hsa-miR-30a-3p hsa-miR-30a-5p hsa-miR-30b-3p hsa-miR-30b-5p hsa-miR-30c-1-3p hsa-miR-30c-2-3p hsa-miR-30c-5p hsa-miR-30d-3p hsa-miR-30d-5p hsa-miR-30e-3p hsa-miR-30e-5p hsa-miR-31-3p hsa-miR-31-5p hsa-miR-3115
hsa-miR-3116 hsa-miR-3117-3p hsa-miR-3119 hsa-miR-3120-3p hsa-miR-3120-5p hsa-miR-3121-3p hsa-miR-3122 hsa-miR-3123 hsa-miR-3124-3p hsa-miR-3125 hsa-miR-3126-5p hsa-miR-3127-3p hsa-miR-3127-5p hsa-miR-3129-5p hsa-miR-3130-5p hsa-miR-3131 hsa-miR-3132 hsa-miR-3133 hsa-miR-3134 hsa-miR-3135a hsa-miR-3135b hsa-miR-3137 hsa-miR-3139 hsa-miR-3140-5p hsa-miR-3142
hsa-miR-3148 hsa-miR-3150a-3p hsa-miR-3150b-3p hsa-miR-3151-5p hsa-miR-3152-5p hsa-miR-3154 hsa-miR-3155a hsa-miR-3155b hsa-miR-3156-3p hsa-miR-3157-5p hsa-miR-3158-3p hsa-miR-3159 hsa-miR-3160-3p hsa-miR-3161 hsa-miR-3162-3p hsa-miR-3162-5p hsa-miR-3163 hsa-miR-3165 hsa-miR-3166 hsa-miR-3167 hsa-miR-3168 hsa-miR-3170 hsa-miR-3173-3p hsa-miR-3173-5p hsa-miR-3174
hsa-miR-3175 hsa-miR-3176 hsa-miR-3177-5p hsa-miR-3179 hsa-miR-3180 hsa-miR-3180-3p hsa-miR-3182 hsa-miR-3183 hsa-miR-3184-3p hsa-miR-3184-5p hsa-miR-3185 hsa-miR-3187-3p hsa-miR-3188 hsa-miR-3189-5p hsa-miR-3190-3p hsa-miR-3190-5p hsa-miR-3191-3p hsa-miR-3192-3p hsa-miR-3192-5p hsa-miR-3194-5p hsa-miR-3196 hsa-miR-3198 hsa-miR-3199 hsa-miR-32-3p hsa-miR-32-5p
hsa-miR-3201 hsa-miR-3202 hsa-miR-320a-3p hsa-miR-320b hsa-miR-320c hsa-miR-320d hsa-miR-320e hsa-miR-324-3p hsa-miR-324-5p hsa-miR-328-5p hsa-miR-329-3p hsa-miR-329-5p hsa-miR-330-3p hsa-miR-330-5p hsa-miR-331-3p hsa-miR-331-5p hsa-miR-335-3p hsa-miR-335-5p hsa-miR-337-3p hsa-miR-338-3p hsa-miR-339-5p hsa-miR-33a-3p hsa-miR-33a-5p hsa-miR-340-3p hsa-miR-340-5p
hsa-miR-342-3p hsa-miR-34a-3p hsa-miR-34a-5p hsa-miR-34b-3p hsa-miR-34b-5p hsa-miR-34c-3p hsa-miR-34c-5p hsa-miR-3529-5p hsa-miR-3605-5p hsa-miR-3606-3p hsa-miR-3606-5p hsa-miR-3609 hsa-miR-361-3p hsa-miR-3611 hsa-miR-3612 hsa-miR-3613-3p hsa-miR-3614-5p hsa-miR-3616-3p hsa-miR-3616-5p hsa-miR-3617-3p hsa-miR-3617-5p hsa-miR-3618 hsa-miR-3619-5p hsa-miR-362-3p hsa-miR-362-5p
hsa-miR-3620-3p hsa-miR-3622a-3p hsa-miR-3622b-3p hsa-miR-3622b-5p hsa-miR-363-3p hsa-miR-363-5p hsa-miR-3646 hsa-miR-3648 hsa-miR-3650 hsa-miR-3651 hsa-miR-3652 hsa-miR-3654 hsa-miR-3657 hsa-miR-3658 hsa-miR-3659 hsa-miR-365a-5p hsa-miR-365b-5p hsa-miR-3660 hsa-miR-3661 hsa-miR-3662 hsa-miR-3664-3p hsa-miR-3664-5p hsa-miR-3665 hsa-miR-3666 hsa-miR-3667-3p
hsa-miR-3668 hsa-miR-367-3p hsa-miR-3670 hsa-miR-3671 hsa-miR-3675-3p hsa-miR-3678-3p hsa-miR-3679-3p hsa-miR-3679-5p hsa-miR-3680-5p hsa-miR-3681-3p hsa-miR-3685 hsa-miR-3686 hsa-miR-3688-3p hsa-miR-3689a-3p hsa-miR-3689b-3p hsa-miR-3689c hsa-miR-3689d hsa-miR-369-3p hsa-miR-3690 hsa-miR-3691-3p hsa-miR-3692-3p hsa-miR-370-3p hsa-miR-3714 hsa-miR-371b-3p hsa-miR-371b-5p
hsa-miR-372-3p hsa-miR-373-3p hsa-miR-373-5p hsa-miR-374a-3p hsa-miR-374a-5p hsa-miR-374b-5p hsa-miR-374c-3p hsa-miR-374c-5p hsa-miR-375-3p hsa-miR-376a-3p hsa-miR-377-3p hsa-miR-377-5p hsa-miR-378a-3p hsa-miR-378a-5p hsa-miR-378b hsa-miR-378c hsa-miR-378d hsa-miR-378e hsa-miR-378f hsa-miR-378h hsa-miR-378i hsa-miR-378j hsa-miR-379-5p hsa-miR-382-3p hsa-miR-382-5p
hsa-miR-383-3p hsa-miR-383-5p hsa-miR-384 hsa-miR-3910 hsa-miR-3911 hsa-miR-3912-5p hsa-miR-3913-5p hsa-miR-3914 hsa-miR-3915 hsa-miR-3916 hsa-miR-3918 hsa-miR-3919 hsa-miR-3920 hsa-miR-3921 hsa-miR-3922-3p hsa-miR-3924 hsa-miR-3926 hsa-miR-3927-3p hsa-miR-3928-3p hsa-miR-3928-5p hsa-miR-3929 hsa-miR-3934-3p hsa-miR-3934-5p hsa-miR-3935 hsa-miR-3936
hsa-miR-3937 hsa-miR-3940-3p hsa-miR-3941 hsa-miR-3942-3p hsa-miR-3942-5p hsa-miR-3943 hsa-miR-3944-5p hsa-miR-3945 hsa-miR-3960 hsa-miR-3972 hsa-miR-3974 hsa-miR-3975 hsa-miR-3977 hsa-miR-3978 hsa-miR-409-3p hsa-miR-409-5p hsa-miR-410-3p hsa-miR-411-5p hsa-miR-412-3p hsa-miR-421 hsa-miR-422a hsa-miR-423-3p hsa-miR-423-5p hsa-miR-424-3p hsa-miR-424-5p
hsa-miR-425-3p hsa-miR-425-5p hsa-miR-4252 hsa-miR-4254 hsa-miR-4255 hsa-miR-4256 hsa-miR-4257 hsa-miR-4259 hsa-miR-4262 hsa-miR-4264 hsa-miR-4265 hsa-miR-4267 hsa-miR-4268 hsa-miR-4269 hsa-miR-4270 hsa-miR-4271 hsa-miR-4272 hsa-miR-4273 hsa-miR-4276 hsa-miR-4277 hsa-miR-4278 hsa-miR-4279 hsa-miR-4281 hsa-miR-4282 hsa-miR-4284
hsa-miR-4287 hsa-miR-429 hsa-miR-4290 hsa-miR-4291 hsa-miR-4293 hsa-miR-4294 hsa-miR-4295 hsa-miR-4296 hsa-miR-4297 hsa-miR-4299 hsa-miR-4300 hsa-miR-4301 hsa-miR-4302 hsa-miR-4303 hsa-miR-4305 hsa-miR-4306 hsa-miR-4308 hsa-miR-4309 hsa-miR-431-5p hsa-miR-4310 hsa-miR-4311 hsa-miR-4314 hsa-miR-4316 hsa-miR-432-3p hsa-miR-432-5p
hsa-miR-4320 hsa-miR-4322 hsa-miR-4323 hsa-miR-4324 hsa-miR-4325 hsa-miR-4326 hsa-miR-4328 hsa-miR-433-3p hsa-miR-4330 hsa-miR-4420 hsa-miR-4421 hsa-miR-4422 hsa-miR-4423-5p hsa-miR-4424 hsa-miR-4425 hsa-miR-4426 hsa-miR-4427 hsa-miR-4428 hsa-miR-4429 hsa-miR-4430 hsa-miR-4433a-3p hsa-miR-4433b-3p hsa-miR-4434 hsa-miR-4435 hsa-miR-4436b-3p
hsa-miR-4436b-5p hsa-miR-4438 hsa-miR-4441 hsa-miR-4446-3p hsa-miR-4447 hsa-miR-4448 hsa-miR-4449 hsa-miR-4450 hsa-miR-4451 hsa-miR-4452 hsa-miR-4453 hsa-miR-4456 hsa-miR-4458 hsa-miR-4467 hsa-miR-4468 hsa-miR-4469 hsa-miR-4470 hsa-miR-4471 hsa-miR-4472 hsa-miR-4473 hsa-miR-4474-5p hsa-miR-4475 hsa-miR-4476 hsa-miR-4477a hsa-miR-4478
hsa-miR-4480 hsa-miR-4482-3p hsa-miR-4482-5p hsa-miR-4487 hsa-miR-4488 hsa-miR-4490 hsa-miR-4491 hsa-miR-4492 hsa-miR-4494 hsa-miR-4496 hsa-miR-4498 hsa-miR-449a hsa-miR-449b-3p hsa-miR-449b-5p hsa-miR-449c-5p hsa-miR-4500 hsa-miR-4501 hsa-miR-4502 hsa-miR-4503 hsa-miR-4504 hsa-miR-4505 hsa-miR-4509 hsa-miR-450a-1-3p hsa-miR-4510 hsa-miR-4514
hsa-miR-4516 hsa-miR-4519 hsa-miR-451b hsa-miR-4520-2-3p hsa-miR-4523 hsa-miR-4524a-3p hsa-miR-4524a-5p hsa-miR-4524b-3p hsa-miR-4524b-5p hsa-miR-4525 hsa-miR-4526 hsa-miR-4528 hsa-miR-4529-3p hsa-miR-4530 hsa-miR-4531 hsa-miR-4533 hsa-miR-4534 hsa-miR-4535 hsa-miR-4536-3p hsa-miR-4536-5p hsa-miR-4538 hsa-miR-454-3p hsa-miR-455-3p hsa-miR-4632-3p hsa-miR-4632-5p
hsa-miR-4635 hsa-miR-4638-3p hsa-miR-4638-5p hsa-miR-4640-5p hsa-miR-4641 hsa-miR-4643 hsa-miR-4644 hsa-miR-4645-3p hsa-miR-4645-5p hsa-miR-4647 hsa-miR-4648 hsa-miR-4649-3p hsa-miR-4650-3p hsa-miR-4651 hsa-miR-4653-5p hsa-miR-4654 hsa-miR-4657 hsa-miR-4659a-3p hsa-miR-4659b-3p hsa-miR-466 hsa-miR-4660 hsa-miR-4661-5p hsa-miR-4662a-5p hsa-miR-4662b hsa-miR-4663
hsa-miR-4665-5p hsa-miR-4666b hsa-miR-4667-3p hsa-miR-4667-5p hsa-miR-4668-3p hsa-miR-4668-5p hsa-miR-4669 hsa-miR-4670-3p hsa-miR-4671-3p hsa-miR-4671-5p hsa-miR-4672 hsa-miR-4673 hsa-miR-4675 hsa-miR-4676-5p hsa-miR-4677-3p hsa-miR-4677-5p hsa-miR-4679 hsa-miR-4680-3p hsa-miR-4680-5p hsa-miR-4682 hsa-miR-4683 hsa-miR-4684-5p hsa-miR-4685-3p hsa-miR-4685-5p hsa-miR-4687-3p
hsa-miR-4687-5p hsa-miR-4689 hsa-miR-4690-5p hsa-miR-4691-3p hsa-miR-4691-5p hsa-miR-4692 hsa-miR-4693-3p hsa-miR-4695-3p hsa-miR-4695-5p hsa-miR-4696 hsa-miR-4697-3p hsa-miR-4697-5p hsa-miR-4698 hsa-miR-4699-5p hsa-miR-4700-5p hsa-miR-4701-3p hsa-miR-4701-5p hsa-miR-4703-3p hsa-miR-4703-5p hsa-miR-4705 hsa-miR-4706 hsa-miR-4708-3p hsa-miR-4709-3p hsa-miR-4712-3p hsa-miR-4712-5p
hsa-miR-4713-5p hsa-miR-4714-3p hsa-miR-4714-5p hsa-miR-4716-3p hsa-miR-4716-5p hsa-miR-4717-3p hsa-miR-4718 hsa-miR-4719 hsa-miR-4720-3p hsa-miR-4721 hsa-miR-4722-3p hsa-miR-4722-5p hsa-miR-4723-3p hsa-miR-4723-5p hsa-miR-4725-3p hsa-miR-4726-3p hsa-miR-4726-5p hsa-miR-4727-3p hsa-miR-4728-3p hsa-miR-4728-5p hsa-miR-4729 hsa-miR-4731-5p hsa-miR-4733-5p hsa-miR-4738-3p hsa-miR-4739
hsa-miR-4741 hsa-miR-4742-5p hsa-miR-4744 hsa-miR-4745-3p hsa-miR-4747-3p hsa-miR-4747-5p hsa-miR-4749-5p hsa-miR-4750-3p hsa-miR-4751 hsa-miR-4753-3p hsa-miR-4753-5p hsa-miR-4755-3p hsa-miR-4755-5p hsa-miR-4756-3p hsa-miR-4756-5p hsa-miR-4757-5p hsa-miR-4758-3p hsa-miR-4760-3p hsa-miR-4760-5p hsa-miR-4761-3p hsa-miR-4762-3p hsa-miR-4762-5p hsa-miR-4763-5p hsa-miR-4764-3p hsa-miR-4764-5p
hsa-miR-4765 hsa-miR-4768-3p hsa-miR-4768-5p hsa-miR-4769-5p hsa-miR-4771 hsa-miR-4772-3p hsa-miR-4772-5p hsa-miR-4773 hsa-miR-4774-3p hsa-miR-4775 hsa-miR-4776-3p hsa-miR-4776-5p hsa-miR-4777-5p hsa-miR-4778-3p hsa-miR-4778-5p hsa-miR-4779 hsa-miR-4781-5p hsa-miR-4782-5p hsa-miR-4784 hsa-miR-4785 hsa-miR-4786-5p hsa-miR-4787-5p hsa-miR-4789-3p hsa-miR-4789-5p hsa-miR-4790-3p
hsa-miR-4791 hsa-miR-4795-3p hsa-miR-4795-5p hsa-miR-4796-3p hsa-miR-4797-3p hsa-miR-4797-5p hsa-miR-4799-5p hsa-miR-4802-3p hsa-miR-4804-3p hsa-miR-483-3p hsa-miR-484 hsa-miR-485-5p hsa-miR-486-3p hsa-miR-488-3p hsa-miR-488-5p hsa-miR-490-3p hsa-miR-490-5p hsa-miR-491-5p hsa-miR-492 hsa-miR-493-3p hsa-miR-493-5p hsa-miR-494-3p hsa-miR-495-3p hsa-miR-495-5p hsa-miR-497-5p
hsa-miR-499b-5p hsa-miR-5000-5p hsa-miR-5001-3p hsa-miR-5001-5p hsa-miR-5003-5p hsa-miR-5004-5p hsa-miR-5006-3p hsa-miR-5007-3p hsa-miR-5008-3p hsa-miR-5008-5p hsa-miR-500a-3p hsa-miR-500a-5p hsa-miR-500b-3p hsa-miR-501-3p hsa-miR-501-5p hsa-miR-5010-3p hsa-miR-5010-5p hsa-miR-5011-5p hsa-miR-502-3p hsa-miR-503-5p hsa-miR-504-3p hsa-miR-5047 hsa-miR-505-3p hsa-miR-505-5p hsa-miR-506-3p
hsa-miR-506-5p hsa-miR-508-5p hsa-miR-5087 hsa-miR-5088-5p hsa-miR-509-3-5p hsa-miR-5090 hsa-miR-5093 hsa-miR-5094 hsa-miR-510-5p hsa-miR-5100 hsa-miR-511-3p hsa-miR-512-3p hsa-miR-512-5p hsa-miR-513a-3p hsa-miR-513a-5p hsa-miR-513b-5p hsa-miR-513c-3p hsa-miR-513c-5p hsa-miR-514a-3p hsa-miR-514a-5p hsa-miR-514b-3p hsa-miR-514b-5p hsa-miR-515-5p hsa-miR-517a-3p hsa-miR-517b-3p
hsa-miR-517c-3p hsa-miR-5186 hsa-miR-5187-3p hsa-miR-5187-5p hsa-miR-5189-3p hsa-miR-518a-5p hsa-miR-518c-5p hsa-miR-518d-5p hsa-miR-518e-5p hsa-miR-518f-5p hsa-miR-5190 hsa-miR-5192 hsa-miR-5196-5p hsa-miR-5197-3p hsa-miR-519a-3p hsa-miR-519a-5p hsa-miR-519b-3p hsa-miR-519b-5p hsa-miR-519c-3p hsa-miR-519c-5p hsa-miR-519d-3p hsa-miR-519d-5p hsa-miR-519e-5p hsa-miR-520a-3p hsa-miR-520b-3p
hsa-miR-520c-3p hsa-miR-520c-5p hsa-miR-520d-3p hsa-miR-520d-5p hsa-miR-520e-3p hsa-miR-520f-3p hsa-miR-520f-5p hsa-miR-520g-3p hsa-miR-520h hsa-miR-522-5p hsa-miR-523-5p hsa-miR-524-5p hsa-miR-526a-5p hsa-miR-526b-3p hsa-miR-526b-5p hsa-miR-527 hsa-miR-532-3p hsa-miR-539-5p hsa-miR-541-3p hsa-miR-541-5p hsa-miR-542-3p hsa-miR-543 hsa-miR-544a hsa-miR-544b hsa-miR-545-3p
hsa-miR-545-5p hsa-miR-548a-5p hsa-miR-548aa hsa-miR-548ab hsa-miR-548ad-3p hsa-miR-548ad-5p hsa-miR-548ae-3p hsa-miR-548ae-5p hsa-miR-548ag hsa-miR-548ah-3p hsa-miR-548ah-5p hsa-miR-548ai hsa-miR-548aj-3p hsa-miR-548aj-5p hsa-miR-548ak hsa-miR-548am-3p hsa-miR-548am-5p hsa-miR-548an hsa-miR-548ap-3p hsa-miR-548ap-5p hsa-miR-548aq-3p hsa-miR-548aq-5p hsa-miR-548ar-5p hsa-miR-548as-3p hsa-miR-548as-5p
hsa-miR-548at-3p hsa-miR-548au-3p hsa-miR-548au-5p hsa-miR-548av-3p hsa-miR-548av-5p hsa-miR-548aw hsa-miR-548ay-3p hsa-miR-548ay-5p hsa-miR-548az-5p hsa-miR-548b-3p hsa-miR-548b-5p hsa-miR-548ba hsa-miR-548bb-5p hsa-miR-548c-3p hsa-miR-548c-5p hsa-miR-548d-5p hsa-miR-548e-5p hsa-miR-548f-5p hsa-miR-548g-3p hsa-miR-548g-5p hsa-miR-548h-5p hsa-miR-548i hsa-miR-548j-3p hsa-miR-548j-5p hsa-miR-548k
hsa-miR-548l hsa-miR-548m hsa-miR-548n hsa-miR-548o-3p hsa-miR-548o-5p hsa-miR-548p hsa-miR-548q hsa-miR-548s hsa-miR-548t-3p hsa-miR-548t-5p hsa-miR-548u hsa-miR-548w hsa-miR-548x-3p hsa-miR-548x-5p hsa-miR-548y hsa-miR-550a-3-5p hsa-miR-550a-5p hsa-miR-550b-3p hsa-miR-551b-5p hsa-miR-552-3p hsa-miR-552-5p hsa-miR-554 hsa-miR-555 hsa-miR-556-3p hsa-miR-556-5p
hsa-miR-5571-3p hsa-miR-5579-3p hsa-miR-5579-5p hsa-miR-558 hsa-miR-5580-3p hsa-miR-5580-5p hsa-miR-5581-5p hsa-miR-5582-3p hsa-miR-5582-5p hsa-miR-5583-3p hsa-miR-5584-3p hsa-miR-5584-5p hsa-miR-5585-5p hsa-miR-5586-3p hsa-miR-5586-5p hsa-miR-5587-5p hsa-miR-5588-3p hsa-miR-5589-3p hsa-miR-5589-5p hsa-miR-559 hsa-miR-5590-3p hsa-miR-5591-5p hsa-miR-561-3p hsa-miR-561-5p hsa-miR-562
hsa-miR-564 hsa-miR-567 hsa-miR-5680 hsa-miR-5681a hsa-miR-5681b hsa-miR-5682 hsa-miR-5683 hsa-miR-5687 hsa-miR-5688 hsa-miR-5689 hsa-miR-5690 hsa-miR-5692a hsa-miR-5692b hsa-miR-5692c hsa-miR-5693 hsa-miR-5695 hsa-miR-5696 hsa-miR-5698 hsa-miR-5699-3p hsa-miR-5699-5p hsa-miR-570-5p hsa-miR-5702 hsa-miR-5703 hsa-miR-5706 hsa-miR-573
hsa-miR-574-3p hsa-miR-574-5p hsa-miR-575 hsa-miR-576-3p hsa-miR-577 hsa-miR-578 hsa-miR-5787 hsa-miR-579-3p hsa-miR-580-3p hsa-miR-581 hsa-miR-582-5p hsa-miR-583 hsa-miR-584-3p hsa-miR-584-5p hsa-miR-585-5p hsa-miR-587 hsa-miR-588 hsa-miR-589-3p hsa-miR-589-5p hsa-miR-590-3p hsa-miR-591 hsa-miR-593-3p hsa-miR-593-5p hsa-miR-597-3p hsa-miR-597-5p
hsa-miR-599 hsa-miR-600 hsa-miR-603 hsa-miR-605-3p hsa-miR-605-5p hsa-miR-607 hsa-miR-6073 hsa-miR-6074 hsa-miR-6077 hsa-miR-608 hsa-miR-6081 hsa-miR-6086 hsa-miR-6089 hsa-miR-6090 hsa-miR-611 hsa-miR-6124 hsa-miR-6125 hsa-miR-6127 hsa-miR-6129 hsa-miR-613 hsa-miR-6130 hsa-miR-6131 hsa-miR-6132 hsa-miR-6133 hsa-miR-6134
hsa-miR-615-3p hsa-miR-616-5p hsa-miR-6165 hsa-miR-619-5p hsa-miR-620 hsa-miR-622 hsa-miR-623 hsa-miR-625-5p hsa-miR-627-3p hsa-miR-629-3p hsa-miR-631 hsa-miR-633 hsa-miR-634 hsa-miR-636 hsa-miR-637 hsa-miR-641 hsa-miR-642a-3p hsa-miR-642a-5p hsa-miR-642b-3p hsa-miR-646 hsa-miR-648 hsa-miR-6499-3p hsa-miR-650 hsa-miR-6500-3p hsa-miR-6501-3p
hsa-miR-6502-3p hsa-miR-6503-3p hsa-miR-6504-3p hsa-miR-6504-5p hsa-miR-6505-3p hsa-miR-6506-5p hsa-miR-6507-3p hsa-miR-6507-5p hsa-miR-6509-3p hsa-miR-651-3p hsa-miR-6510-5p hsa-miR-6511a-3p hsa-miR-6511a-5p hsa-miR-6511b-3p hsa-miR-6512-3p hsa-miR-6513-3p hsa-miR-6513-5p hsa-miR-6514-3p hsa-miR-6515-3p hsa-miR-6516-3p hsa-miR-6516-5p hsa-miR-652-3p hsa-miR-653-5p hsa-miR-654-5p hsa-miR-655-3p
hsa-miR-655-5p hsa-miR-657 hsa-miR-658 hsa-miR-659-3p hsa-miR-659-5p hsa-miR-660-3p hsa-miR-660-5p hsa-miR-661 hsa-miR-663a hsa-miR-664a-3p hsa-miR-664b-3p hsa-miR-665 hsa-miR-668-3p hsa-miR-6715a-3p hsa-miR-6715b-3p hsa-miR-6715b-5p hsa-miR-6719-3p hsa-miR-6720-5p hsa-miR-6721-5p hsa-miR-6722-3p hsa-miR-6724-5p hsa-miR-6726-5p hsa-miR-6727-3p hsa-miR-6729-3p hsa-miR-6730-3p
hsa-miR-6730-5p hsa-miR-6731-5p hsa-miR-6732-3p hsa-miR-6732-5p hsa-miR-6733-3p hsa-miR-6734-5p hsa-miR-6735-3p hsa-miR-6735-5p hsa-miR-6736-3p hsa-miR-6736-5p hsa-miR-6737-3p hsa-miR-6739-3p hsa-miR-6740-3p hsa-miR-6740-5p hsa-miR-6741-5p hsa-miR-6742-5p hsa-miR-6744-3p hsa-miR-6745 hsa-miR-6746-5p hsa-miR-6747-3p hsa-miR-6747-5p hsa-miR-6748-3p hsa-miR-6748-5p hsa-miR-6749-3p hsa-miR-6750-3p
hsa-miR-6750-5p hsa-miR-6751-3p hsa-miR-6751-5p hsa-miR-6752-5p hsa-miR-6754-3p hsa-miR-6754-5p hsa-miR-6755-5p hsa-miR-6756-3p hsa-miR-6756-5p hsa-miR-6757-3p hsa-miR-6758-3p hsa-miR-6759-5p hsa-miR-676-5p hsa-miR-6760-3p hsa-miR-6760-5p hsa-miR-6761-5p hsa-miR-6763-5p hsa-miR-6764-5p hsa-miR-6765-3p hsa-miR-6765-5p hsa-miR-6766-5p hsa-miR-6768-3p hsa-miR-6768-5p hsa-miR-6769a-3p hsa-miR-6769a-5p
hsa-miR-6769b-3p hsa-miR-6769b-5p hsa-miR-6770-3p hsa-miR-6770-5p hsa-miR-6771-3p hsa-miR-6771-5p hsa-miR-6772-3p hsa-miR-6772-5p hsa-miR-6773-3p hsa-miR-6773-5p hsa-miR-6775-5p hsa-miR-6776-5p hsa-miR-6777-5p hsa-miR-6778-3p hsa-miR-6778-5p hsa-miR-6779-3p hsa-miR-6779-5p hsa-miR-6780a-3p hsa-miR-6780a-5p hsa-miR-6780b-3p hsa-miR-6780b-5p hsa-miR-6781-3p hsa-miR-6781-5p hsa-miR-6782-5p hsa-miR-6783-3p
hsa-miR-6783-5p hsa-miR-6784-3p hsa-miR-6784-5p hsa-miR-6785-3p hsa-miR-6785-5p hsa-miR-6787-3p hsa-miR-6787-5p hsa-miR-6788-5p hsa-miR-6789-3p hsa-miR-6789-5p hsa-miR-6791-3p hsa-miR-6792-3p hsa-miR-6792-5p hsa-miR-6793-3p hsa-miR-6794-3p hsa-miR-6794-5p hsa-miR-6795-5p hsa-miR-6796-3p hsa-miR-6796-5p hsa-miR-6798-5p hsa-miR-6799-3p hsa-miR-6799-5p hsa-miR-6800-3p hsa-miR-6801-3p hsa-miR-6802-3p
hsa-miR-6803-5p hsa-miR-6804-3p hsa-miR-6805-5p hsa-miR-6806-3p hsa-miR-6807-5p hsa-miR-6808-5p hsa-miR-6809-3p hsa-miR-6810-3p hsa-miR-6811-3p hsa-miR-6814-5p hsa-miR-6816-5p hsa-miR-6817-3p hsa-miR-6818-3p hsa-miR-6818-5p hsa-miR-6819-3p hsa-miR-6821-3p hsa-miR-6822-5p hsa-miR-6823-5p hsa-miR-6824-5p hsa-miR-6825-5p hsa-miR-6827-3p hsa-miR-6827-5p hsa-miR-6828-5p hsa-miR-6829-3p hsa-miR-6830-5p
hsa-miR-6831-5p hsa-miR-6832-3p hsa-miR-6832-5p hsa-miR-6833-3p hsa-miR-6833-5p hsa-miR-6834-5p hsa-miR-6835-3p hsa-miR-6835-5p hsa-miR-6836-3p hsa-miR-6836-5p hsa-miR-6837-3p hsa-miR-6837-5p hsa-miR-6838-5p hsa-miR-6839-5p hsa-miR-6840-3p hsa-miR-6841-5p hsa-miR-6842-3p hsa-miR-6842-5p hsa-miR-6845-3p hsa-miR-6847-3p hsa-miR-6847-5p hsa-miR-6849-3p hsa-miR-6851-5p hsa-miR-6852-5p hsa-miR-6853-3p
hsa-miR-6855-5p hsa-miR-6856-3p hsa-miR-6858-3p hsa-miR-6858-5p hsa-miR-6859-5p hsa-miR-6861-3p hsa-miR-6861-5p hsa-miR-6862-3p hsa-miR-6865-3p hsa-miR-6866-5p hsa-miR-6867-3p hsa-miR-6867-5p hsa-miR-6868-5p hsa-miR-6869-3p hsa-miR-6870-3p hsa-miR-6870-5p hsa-miR-6871-3p hsa-miR-6871-5p hsa-miR-6872-3p hsa-miR-6873-3p hsa-miR-6873-5p hsa-miR-6874-3p hsa-miR-6875-3p hsa-miR-6875-5p hsa-miR-6876-5p
hsa-miR-6877-3p hsa-miR-6877-5p hsa-miR-6878-3p hsa-miR-6878-5p hsa-miR-6879-3p hsa-miR-6879-5p hsa-miR-6880-5p hsa-miR-6881-3p hsa-miR-6882-3p hsa-miR-6882-5p hsa-miR-6883-3p hsa-miR-6883-5p hsa-miR-6884-5p hsa-miR-6885-3p hsa-miR-6885-5p hsa-miR-6887-5p hsa-miR-6888-3p hsa-miR-6888-5p hsa-miR-6889-5p hsa-miR-6890-3p hsa-miR-6890-5p hsa-miR-6891-5p hsa-miR-6892-3p hsa-miR-6893-3p hsa-miR-6893-5p
hsa-miR-6894-3p hsa-miR-6895-3p hsa-miR-6895-5p hsa-miR-7-1-3p hsa-miR-7-2-3p hsa-miR-7-5p hsa-miR-708-5p hsa-miR-7106-3p hsa-miR-7106-5p hsa-miR-7108-3p hsa-miR-7109-3p hsa-miR-7109-5p hsa-miR-711 hsa-miR-7110-3p hsa-miR-7110-5p hsa-miR-7111-3p hsa-miR-7111-5p hsa-miR-7113-5p hsa-miR-7114-3p hsa-miR-7151-3p hsa-miR-7151-5p hsa-miR-7152-3p hsa-miR-7152-5p hsa-miR-7153-5p hsa-miR-7154-3p
hsa-miR-7154-5p hsa-miR-7156-3p hsa-miR-7156-5p hsa-miR-7157-3p hsa-miR-7157-5p hsa-miR-7158-3p hsa-miR-7158-5p hsa-miR-7159-3p hsa-miR-7160-5p hsa-miR-7161-3p hsa-miR-7161-5p hsa-miR-7162-3p hsa-miR-744-5p hsa-miR-7515 hsa-miR-759 hsa-miR-760 hsa-miR-761 hsa-miR-762 hsa-miR-765 hsa-miR-766-3p hsa-miR-766-5p hsa-miR-767-5p hsa-miR-769-3p hsa-miR-770-5p hsa-miR-7703
hsa-miR-7704 hsa-miR-7843-5p hsa-miR-7847-3p hsa-miR-7850-5p hsa-miR-7851-3p hsa-miR-7854-3p hsa-miR-7973 hsa-miR-7974 hsa-miR-7975 hsa-miR-7976 hsa-miR-7977 hsa-miR-7978 hsa-miR-8052 hsa-miR-8054 hsa-miR-8055 hsa-miR-8059 hsa-miR-8061 hsa-miR-8064 hsa-miR-8065 hsa-miR-8066 hsa-miR-8068 hsa-miR-8071 hsa-miR-8072 hsa-miR-8076 hsa-miR-8077
hsa-miR-8082 hsa-miR-8083 hsa-miR-8084 hsa-miR-8085 hsa-miR-8089 hsa-miR-8485 hsa-miR-873-5p hsa-miR-874-3p hsa-miR-874-5p hsa-miR-875-3p hsa-miR-876-5p hsa-miR-877-3p hsa-miR-877-5p hsa-miR-885-3p hsa-miR-887-5p hsa-miR-888-3p hsa-miR-888-5p hsa-miR-889-3p hsa-miR-890 hsa-miR-891a-3p hsa-miR-891b hsa-miR-892a hsa-miR-9-3p hsa-miR-9-5p hsa-miR-920
hsa-miR-921 hsa-miR-922 hsa-miR-92a-1-5p hsa-miR-92a-2-5p hsa-miR-92a-3p hsa-miR-92b-3p hsa-miR-92b-5p hsa-miR-93-3p hsa-miR-93-5p hsa-miR-934 hsa-miR-935 hsa-miR-936 hsa-miR-937-5p hsa-miR-939-5p hsa-miR-940 hsa-miR-942-3p hsa-miR-942-5p hsa-miR-943 hsa-miR-944 hsa-miR-95-5p hsa-miR-9500 hsa-miR-96-3p hsa-miR-96-5p hsa-miR-98-3p hsa-miR-98-5p
hsa-miR-99a-3p hsa-miR-99b-3p
